# membrane trafficking variant WBPhenotype:0001833

Organism: Caenorhabditis elegans
Source: WormEnrichr library RNAi Phenotypes WormBase 2018
Set type: genes associated with a phenotype

Genes (27):
tat-5 trcs-1 his-18 rab-11.1 trcs-2 crp-1 T09B9.1 his-21 his-31 his-65 rab-5 lpin-1 his-33 his-57 his-7 his-68 folt-1 his-51 acs-1 csn-6 his-47 ostb-1 vha-11 chs-1 rab-11.2
his-61 his-19
